Disease: lysosomal acid lipase deficiency
Species: Xenopus tropicalis
Database: Alliance of Genome Resources disease annotations
Description: A lipid storage disease characterized by dyslipidemia and accumulation of cholesteryl esters and triglycerides within various organs that has material basis in homozygous or compound heterozygous mutation in the LIPA gene on chromosome 10q23.31.
Identifier: DOID:0080217
Synonyms: acid cholesteryl ester hydrolase deficiency, type 2; acid lipase disease; CESD; cholesterol ester hydrolase deficiency; LAL-D; LAL deficiency
Parent terms: is a autosomal recessive disease; is a lipid storage disease
Child terms with annotated genes: Wolman disease (1); cholesterol ester storage disease (2)
Evidence codes: IEA electronic annotation

Associated genes (1):
- lipa (lipase A, lysosomal acid, cholesterol esterase): implicated via orthology, IEA based on Lipa (Mmu)

Further genes annotated to more specific terms (1):
- LOC116409676 (translocator protein-like)
